Organism: Homo sapiens
Source: miEAA, miRTarBase mature

microRNAs (13):
- hsa-let-7b-5p
- hsa-miR-124-3p
- hsa-miR-143-3p
- hsa-miR-145-5p
- hsa-miR-204-5p
- hsa-miR-211-5p
- hsa-miR-3124-3p
- hsa-miR-324-5p
- hsa-miR-4671-5p
- hsa-miR-4755-5p
- hsa-miR-5006-3p
- hsa-miR-623
- hsa-miR-6832-3p

microRNA set: NFATC1
